Relations of Homo sapiens TDP2 in curated interaction databases, through Pathway Commons

TDP2 interacts with ACP1 (BioGRID) [PMID 28675297]; AKAP9 (BioGRID) [PMID 21988832]; ARGLU1 (IntAct) [PMID 30698747]; ATP5MC2 (IntAct/BioGRID) [PMID 21988832]; ATXN1 (IntAct/BioGRID) [PMID 23275563]; ATXN3 (IntAct) [PMID 32814053]; AZIN1 (IntAct/BioGRID) [PMID 26186194, 28514442, 33961781]; BLK (IntAct/BioGRID) [PMID 32296183]; BTBD2 (IntAct/BioGRID) [PMID 27107012]; C19orf25 (BioGRID) [PMID 33961781]; C2orf88 (IntAct/BioGRID) [PMID 21988832]; CD40 (BioGRID/HPRD) [PMID 10764746]; CFTR (IntAct) [PMID 36012204]; COIL (BioGRID) [PMID 34079125]; COP1 (BioGRID) [PMID 37689310]; DDA1 (BioGRID) [PMID 37689310]; DLX3 (IntAct/BioGRID) [PMID 21988832]; DNM2 (IntAct) [PMID 32814053]; DVL2 (IntAct/BioGRID) [PMID 27107012]; ENTREP1 (IntAct) [PMID 34927784]; EPS8 (IntAct/BioGRID) [PMID 21988832]; ETS1 (BIND/IntAct/BioGRID/HPRD) [PMID 12743594, 15247905]; ETS2 (BIND/HPRD) [PMID 12743594]; FBL (IntAct/BioGRID) [PMID 29568061]; FLI1 (BIND/HPRD) [PMID 12743594].
TDP2 interacts with GOLGA2 (IntAct/BioGRID) [PMID 27107012]; GORASP1 (IntAct/BioGRID) [PMID 28514442, 33961781]; H3C1 (IntAct/BioGRID) [PMID 29568061]; H3C10 (IntAct/BioGRID) [PMID 29568061]; H3C11 (IntAct/BioGRID) [PMID 29568061]; H3C12 (IntAct/BioGRID) [PMID 29568061]; H3C2 (IntAct/BioGRID) [PMID 29568061]; H3C3 (IntAct/BioGRID) [PMID 29568061]; H3C4 (IntAct/BioGRID) [PMID 29568061]; H3C6 (IntAct/BioGRID) [PMID 29568061]; H3C7 (IntAct/BioGRID) [PMID 29568061]; H3C8 (IntAct/BioGRID) [PMID 29568061]; HNF4A (BIND) [PMID 14988562]; ISCA1 (BioGRID) [PMID 33961781]; JAM2 (IntAct/BioGRID) [PMID 21988832]; LMNA (IntAct/BioGRID) [PMID 29568061]; LYPD4 (IntAct/BioGRID) [PMID 28514442, 33961781]; MAPK6 (IntAct/BioGRID) [PMID 21900206]; MYC (BioGRID) [PMID 30415952]; NAA11 (BioGRID) [PMID 33961781]; NINL (BioGRID) [PMID 26485645]; OTUB1 (IntAct/BioGRID) [PMID 26752685]; PARK7 (BioGRID) [PMID 19023331]; PLA2G10 (IntAct/BioGRID) [PMID 28514442, 33961781]; PML (BioGRID) [PMID 34795231].
TDP2 interacts with PSEN1 (IntAct/BioGRID) [PMID 21988832]; RAB11A (IntAct/BioGRID) [PMID 21988832]; RAP2A (BioGRID) [PMID 33961781]; RNF181 (BioGRID) [PMID 33961781]; RNF4 (BioGRID) [PMID 29180619]; RNF7 (BioGRID) [PMID 33961781]; RSBN1 (IntAct/BioGRID) [PMID 28514442, 33961781]; SKIL (BIND/IntAct/BioGRID/HPRD) [PMID 15231748]; SMAD3 (IntAct/BioGRID) [PMID 21988832]; SNX13 (IntAct/BioGRID) [PMID 21988832]; SOX6 (IntAct/BioGRID) [PMID 35140242]; SPMIP5 (BioGRID) [PMID 33961781]; SRPK2 (IntAct/BioGRID) [PMID 23602568]; STAU1 (BioGRID) [PMID 36232890]; SUMO1 (BIND/BioGRID/HPRD) [PMID 14609633, 16524884]; SUMO2 (BioGRID) [PMID 16524884]; SUMO3 (IntAct/BioGRID) [PMID 16524884, 35914814]; TAP1 (IntAct/BioGRID) [PMID 21988832]; TBC1D32 (BioGRID) [PMID 32060556]; TCEAL1 (IntAct/BioGRID) [PMID 26186194, 28514442, 33961781]; TFIP11 (IntAct/BioGRID) [PMID 27107012]; TIPARP (BioGRID) [PMID 35439318]; TLE3 (BioGRID) [PMID 37689310]; TNFRSF1B (BioGRID/HPRD) [PMID 10764746]; TNFRSF8 (BioGRID/HPRD) [PMID 10764746].
TDP2 interacts with TP53 (BioGRID) [PMID 34795231]; TRAF2 (BioGRID/HPRD) [PMID 10764746]; TRAF3 (BioGRID/HPRD) [PMID 10764746]; TRAF5 (BioGRID/HPRD) [PMID 10764746]; TRAF6 (BioGRID/HPRD) [PMID 10764746]; UBE2I (BIND/BioGRID/HPRD) [PMID 14609633]; WBP2 (BioGRID) [PMID 27578003]; ZBED1 (BioGRID) [PMID 27068747].